Relations of Homo sapiens RNU1-27P in curated interaction databases, through Pathway Commons

RNU1-27P interacts with TRIM25 (BioGRID) [PMID 29117863].